Organism: Mus musculus
Source: Gene Ontology annotations
Aspect: molecular function
Evidence codes: IBA biological aspect of ancestor; IDA direct assay; IEA electronic annotation; ISO sequence orthology; ISS sequence or structural similarity

Genes annotated directly (2):
- Ppip5k1 (diphosphoinositol pentakisphosphate kinase 1): enables, ISS; IBA; ISO; IEA; 1 more
- Ppip5k2 (diphosphoinositol pentakisphosphate kinase 2): enables, IDA PMID:17690096; ISS; IBA; IEA; 1 more

GO term: 5-diphosphoinositol pentakisphosphate 1-kinase activity
Catalysis of the reaction: ATP + 1D-myo-inositol 5-diphosphate pentakisphosphate = ADP + 1D-myo-inositol bisdiphosphate tetrakisphosphate.
Identifier: GO:0033857
Parent terms: is a diphosphoinositol pentakisphosphate kinase activity
